Transcription factor: ZNF107 (zinc finger protein 107)
Species: Homo sapiens
Database: DoRothEA, low-confidence levels D and E
Confidence scale: A (highest, curated) to E (lowest, predicted from motifs or co-expression)

Confidence E, positive mode of regulation (129):
ALG10B, AMMECR1, AP1G2, AP5M1, ARHGAP11A, ARHGAP11B, ARHGAP25, ASF1A, BIVM, BRIP1, CASP2, CASP8, CCDC18, CEPT1, CMTR2, CNTRL, CROT, DAPP1, DCLRE1C, DENND1B, DOCK8, ELMOD2, EXOC1, FAM111B, FANCA,
G2E3, GEN1, GRAMD1C, GTF2E1, HAUS6, HELLS, HENMT1, IFT80, IKBKB, IKZF1, INTS14, INTS6L, IRAG2, ITGB7, KDM2B, KIF11, LBHD1, LINS1, LPXN, MAP3K1, MCM5, MCM9, MED23, MGME1, MIS18BP1,
MMS22L, MPPE1, MRE11, MRTFB, MSL3, NBPF11, NEMP2, NFATC2IP, NLRC3, NSMAF, PABPC1L, PARP15, PARP8, PASK, PDE7A, PGBD2, PGBD4, PGGT1B, PHF6, POLQ, PPHLN1, PPIP5K2, PUS7L, RALGPS2, RBM26,
RESF1, RFX7, RHEX, RNFT1, S100PBP, SAMD9, SIKE1, SLC12A6, SLC35B4, SLFN12, SMARCAD1, SMC6, SP140, STIM2, SYNRG, TLR10, TLR6, TMC6, TOPBP1, TRAF3IP3, TRERF1, TRIM14, TRIM59, TTC13, TTK,
TXK, TYW5, UBA3, USP6NL, WDR11, ZFP3, ZNF100, ZNF101, ZNF138, ZNF254, ZNF273, ZNF300, ZNF33A, ZNF43, ZNF430, ZNF431, ZNF439, ZNF440, ZNF518A, ZNF587, ZNF652, ZNF675, ZNF681, ZNF708, ZNF714,
ZNF736, ZNF780A, ZNF85, ZNF92
